# proteasome localization

Organism: Saccharomyces cerevisiae S288C
Source: Gene Ontology annotations
Aspect: biological process
Evidence codes: IBA biological aspect of ancestor; IDA direct assay; IEA electronic annotation; IMP mutant phenotype

Any process in which the proteasome is transported to, or maintained in, a specific location.

Genes annotated directly (3):
- HUL5 (ubiquitin-ubiquitin ligase HUL5): involved in, IDA PMID:39904745
- STS1 (Sts1p): involved in, IMP (has input SGD:S000218145; has target start location cytoplasm; has target end location nucleus) PMID:21075847; IEA; IBA
- SRP1 (karyopherin alpha): involved in, IMP PMID:25274630

Identifier: GO:0031144
Synonyms: establishment and maintenance of proteasome localization; proteasome localisation
Parent terms: is a protein-containing complex localization
